microRNA set: CSTF1
Species: Homo sapiens
Database: miEAA, miRTarBase mature

microRNAs (73):
hsa-miR-1226-5p, hsa-miR-1273h-5p, hsa-miR-1323, hsa-miR-148a-5p, hsa-miR-149-3p, hsa-miR-186-3p, hsa-miR-205-3p, hsa-miR-224-3p, hsa-miR-24-3p, hsa-miR-30b-3p, hsa-miR-30c-1-3p, hsa-miR-30c-2-3p, hsa-miR-3122, hsa-miR-3126-5p, hsa-miR-3178, hsa-miR-3650, hsa-miR-3672, hsa-miR-3689a-3p, hsa-miR-3689b-3p, hsa-miR-3689c, hsa-miR-3692-3p, hsa-miR-378a-5p, hsa-miR-3913-5p, hsa-miR-3929, hsa-miR-4284,
hsa-miR-4320, hsa-miR-4329, hsa-miR-4478, hsa-miR-4486, hsa-miR-4508, hsa-miR-450a-1-3p, hsa-miR-4510, hsa-miR-4635, hsa-miR-4663, hsa-miR-4728-5p, hsa-miR-4733-5p, hsa-miR-4738-3p, hsa-miR-485-5p, hsa-miR-488-5p, hsa-miR-499a-3p, hsa-miR-499b-3p, hsa-miR-522-3p, hsa-miR-526b-5p, hsa-miR-548o-3p, hsa-miR-5582-3p, hsa-miR-5683, hsa-miR-590-3p, hsa-miR-6127, hsa-miR-6129, hsa-miR-6130,
hsa-miR-6133, hsa-miR-628-5p, hsa-miR-6506-3p, hsa-miR-6513-5p, hsa-miR-665, hsa-miR-6734-5p, hsa-miR-6779-5p, hsa-miR-6780a-5p, hsa-miR-6785-5p, hsa-miR-6788-5p, hsa-miR-6799-5p, hsa-miR-6834-5p, hsa-miR-6864-3p, hsa-miR-6875-5p, hsa-miR-6883-5p, hsa-miR-6884-5p, hsa-miR-7106-5p, hsa-miR-7160-5p, hsa-miR-8077, hsa-miR-8485, hsa-miR-873-3p, hsa-miR-873-5p, hsa-miR-887-5p
